Organism: Mus musculus
Source: UniBind robust binding sites (part 3 of 7)
Method: ChIP-seq peaks with a well-placed motif match, within 1000 bases of a transcription start site; from most of the collection's experiments

Genes with a site, most supported first, continued:
Purb, Ramp3, Gm11981, Gm11987, Tns3, Abca13, Spmip7, Fignl1, 1700042O10Rik, Cobl, 4930554G24Rik, Gm12009, Gm12011, Egfr, ENSMUSG00000085091, Meis1, ENSMUSG00000086911, Gm12028, Actr2, ENSMUSG00000083792, Gm12037, ENSMUSG00000096061, Ugp2, Gm12043, ENSMUSG00000083761,
Otx1, Ehbp1, Cct4, Selenok-ps1, Sanbr, Bcl11a, 4930538E20Rik, 4933427E13Rik, Vrk2, ENSMUSG00000081658, ENSMUSG00000083201, Ccdc85a, Gm12088, ENSMUSG00000083917, Eml6, Gm12097, Asb3, Erlec1, ENSMUSG00000085772, Nprl3, Hbq1b, Ubtd2, Efcab9, Fbxw11, ENSMUSG00000085676,
Gm12111, ENSMUSG00000077836, Tlx3, Gm12116, Foxi1, Slit3, Gm22127, Mat2b, Gabrg2, Gabrb2, Gm12144, C1qtnf2, Ccnjl, ENSMUSG00000045877, Ublcp1, Rnf145, 4930597A21Rik, Sox30, Sft2d1rt, Mir8100, Fndc9, Med7, Timd7-ps, Timd2, Gm23039,
Rack1, Gm25296, Trim41, Trim7, Cdk2ap1rt, Gm16170, Psme2b, ENSMUSG00000082116, Btnl9, Zfp62, Or2y1g, Cnot6, Mir340, Tbc1d9b, Mgat4b, Mir6919, Gm26542, Maml1, Canx, ENSMUSG00000085564, Zfp354c, Zfp454, Zfp354b, Or1ad1, Or1ad8,
ENSMUSG00000072982, Msantd5, Col23a1, Hnrnpab, N4bp3, D930048N14Rik, Sar1b, Gm39822, Ube2b, Gm12204, Tcf7, Vdac1, Gm11186, Aff4, Gm12212, Sowaha, ENSMUSG00000054450, Il5, Slc22a21, P4ha2, 4933405E24Rik, Il3, Acsl6, Fnip1, Gm2a,
G3bp1, Glra1, ENSMUSG00000086020, Gria1, 4933424L21Rik, ENSMUSG00000089280, Faxdc2, Gm12246, Mrpl22, Zfp692, Sh3bp5l, Gm12252, Or2z2, Or2av9, Or2t49, Or2t48, Or2t29, Or2t43, Or2t50-ps1, Or2t46, Or11l3, Or2w3, Or2w3b, Or2ak4, Zfp39,
ENSMUSG00000086063, H2bc27, H2ac25, H2bc26, ENSMUSG00000106175, Guk1, 2310033P09Rik, ENSMUSG00000072898, Wnt3a, Zkscan17, 4933439C10Rik, Nlrp3, Or2w25, Mir6922, ENSMUSG00000098349, Tom1l2, Drc3, Gm12267, Mief2, Mir5100, Gm23341, Top3a, Smcr8, Tmem11, Aldh3a2,
ENSMUSG00000064718, Slc47a2, Gm45605, ENSMUSG00000082032, Rnf112, Gm12272, Prpsap2, Pigl, ENSMUSG00000085170, Gm10428, Zfp286, Trim16, Tekt3, Hs3st3b1, Gm12289, Cox10, ENSMUSG00000087497, Hs3st3a1, Myocd, Map2k4, ENSMUSG00000085926, Adprm, Sco1, Myh1, ENSMUSG00000085479,
Myh8, Gas7, Glp2r, Usp43, ENSMUSG00000055134, Mir6406, Ntn1, Mfsd6l, Ndel1, Rpl26, Arhgef15, Ctc1, Snord118, Gm12306, Trappc1, Kcnab3, Cyb5d1, Naa38, Kdm6b, Dnah2, Cd68, ENSMUSG00000084708, Eif4a1, Tnfsf13os, Tnfsf13,
Slc35g3, Spem3, Spem2, Tmem95, 2810408A11Rik, Neurl4, Ybx2, Elp5, Gabarap, Phf23, Dlg4, Asgr2, Mgl2, Clec10a, Slc16a11, Slc16a13, Bcl6b, Bacc1, Rnasek, Arrb2, Psmb6, Gm40193, Pld2, ENSMUSG00000072768, Mink1,
4930544D05Rik, Slc25a11, Rnf167, Gm12319, Eno3, Spag7, Mir6925, Rpain, Nup88, C1qbp, Dhx33, Smim48, ENSMUSG00000088747, Tekt1, Ggt6, Gm12712, Ube2g1, Zzef1, Cyb5d2, Ncbp3, Haspin, Ctns, Shpk, Trpv1, Or3a15-ps1,
Or3a1b, Or3a1c, Or1p1c, Cluh, ENSMUSG00000077493, Gm22771, Srr, Smg6, Hic1, Ovca2, Rtn4rl1, ENSMUSG00000106179, Mir22, Slc43a2, Pitpna, ENSMUSG00000085088, ENSMUSG00000087059, Rph3al, Vps53, Timm22, Tmigd1, Coro6, Git1, Cryba1, Myo18a,
Dhrs13, Dhrs13os, Eral1, Fam222b, Rab34, Proca1, Pigs, Unc119, Sarm1, Tmem97, ENSMUSG00000085115, Lyrm9, ENSMUSG00000085941, Omg, Gm24887, Rab11fip4os2, ENSMUSG00000084969, ENSMUSG00000086474, ENSMUSG00000083395, Utp6, Tefm, Rhbdl3, 5730455P16Rik, Cdk5r1, C030013C21Rik,
Gm11417, 5530401A14Rik, ENSMUSG00000084996, Ccl8, Gm38577, Rad51d, ENSMUSG00000082726, Slfn8, Slfn10, Gm48434, AA465934, Gas2l2, Heatr9, ENSMUSG00000083664, Heatr6, ENSMUSG00000088631, Dusp14, Gm11437, ENSMUSG00000092644, Ca4, Chct1, Tbx2, 2610027K06Rik, ENSMUSG00000069785, Gm11443,
Brip1, Brip1os, Mir21a, Ypel2, Gdpd1, Gm11479, Smg8, Ska2, Prr11, Trim37, Gm11491, Ppm1e, Rad51c, Tex14, ENSMUSG00000095969, ENSMUSG00000096205, Mtmr4, Supt4a, Tspoap1, Mpo, Dynll2, Srsf1, Gm11508, ENSMUSG00000018378, Mrps23,
Gm15893, Akap1, Trim25, Gm22534, ENSMUSG00000089485, Nog, ENSMUSG00000085798, Ankfn1, Tmem100, Mmd, Hlf, Gm11516, Gm11500, Ca10, Utp18, Mbtd1, Luc7l3, Abcc3, Rsad1, Xylt2, Gm11542, H1f9, Sgca, Ppp1r9b, Gm11513,
Itga3, Dlx3, Phospho1, ENSMUSG00000085578, 4833417C18Rik, Gm24725, Snf8, Ube2z, Hoxb13, Mir196a-1, Hoxb8, Hoxb7, Hoxb4, Mir10a, Hoxb3, Skap1, ENSMUSG00000075586, Snx11, Sp2, Gm11573, Kpnb1, Socs7, Arhgap23, Gm11611, Srcin1,
ENSMUSG00000085586, ENSMUSG00000093004, Mllt6, Pip4k2b, Cwc25, ENSMUSG00000098813, B230217C12Rik, Fbxo47, Gm11630, Cacnb1, Gm11629, Med1, ENSMUSG00000084457, Gm20644, Neurod2, Pnmt, Gm25106, Csf3, Gm12359, Casc3, Rara, ENSMUSG00000077285, Krt23, Krt39, Krtap3-3,
Krtap2-4, Gm14186, Krtap4-26, Krtap9-22, Krtap17-1, Krt33b, Krt35, Gm12347, Hap1, ENSMUSG00000091478, Gm12348, P3h4, Klhl10, Nt5c3b, ENSMUSG00000099193, Klhl11, Mir7116, Rab5c, Stat5b, Stat5a, Atp6v0a1, Naglu, Retreg3, Tubg1, Tubg2,
Plekhh3, Ramp2, Vps25, Becn1, Gm28156, Rdm1, ENSMUSG00000065767, ENSMUSG00000064702, ENSMUSG00000065251, ENSMUSG00000065944, 4930417O22Rik, ENSMUSG00000087216, ENSMUSG00000084200, Tmub2, Gm25337, ENSMUSG00000076129, Psmb5-ps, Higd1b, ENSMUSG00000085360, Gosr2, C130046K22Rik, Gm8738, Mapt, Kansl1, LOC115487808,
Limd2, ENSMUSG00000075480, Kpna2, ENSMUSG00000083356, Pitpnc1, Gm11716, C330019F10Rik, Cep112it, Axin2, Gm11658, Rgs9, Gna13, Gm11696, ENSMUSG00000086733, Fam20a, ENSMUSG00000087393, Abca8b, Abca8a, Kcnj16, Kcnj2, ENSMUSG00000081088, ENSMUSG00000085324, Sox9, ENSMUSG00000075437, ENSMUSG00000020624,
ENSMUSG00000087259, 4732490B19Rik, Slc39a11, Cog1, Gm11736, 1700025D23Rik, 1700092K14Rik, 4932435O22Rik, Kif19a, Btf3-ps13, Rab37, Nherf1, Fdxr, Fads6, Otop2, Ush1g, Hid1, Kctd2, Atp5pd, Armc7, Jpt1, Nup85, ENSMUSG00000084277, Llgl2, Myo15b,
Unk, Unc13d, Wbp2, Trim65, Acox1, Ten1, Cdk3, Rnf157, Qrich2, Gm11739, Prpsap1, Rhbdf2, Cygb, Prcd, Snhg16, Jmjd6, Mettl23, Srsf2, ENSMUSG00000086902, Gm11731, Septin9, Gm34418, Gm11733, Afmid, Tk1,
Birc5, Socs3, Dnah17, Usp36, Timp2, Cant1, ENSMUSG00000077065, Cbx2, ENSMUSG00000085548, Gaa, Rptor, Rptoros, Gm11766, Aatk, Slc38a10, Reno1, Bahcc1, ENSMUSG00000085501, ENSMUSG00000093264, Mir6935, Faap100, Nploc4, Tspan10, Pde6g, Slc25a10,
Gcgr, Mcrip1, Arhgdia, ENSMUSG00000102881, Npb, Pcyt2, Sirt7, Mir6936, ENSMUSG00000053613, Aspscr1, Dcxr, Gps1, Rfng, Gm28192, Gm11774, Cd7, Narf, Gm11866, Fn3krp, Gm12590, Rab10os, Rab10, Kif3c, ENSMUSG00000112105, Dtnbos,
Dnmt3a, ENSMUSG00000111916, Ncoa1, Gm17541, 2810032G03Rik, ENSMUSG00000073233, Gm32828, Hs1bp3, ENSMUSG00000111889, Slc7a15, Sdc1, ENSMUSG00000096940, Gm48774, Gm38407, ENSMUSG00000103287, Vsnl1, 4930511A02Rik, Cyria, 4921511I17Rik, Mycn, Gm35298, Lratd1, 4930448C13Rik, Mir6387, ENSMUSG00000113930,
Ntsr2, Gm48538, Atp6v1c2, Nol10, ENSMUSG00000114024, ENSMUSG00000113093, ENSMUSG00000113132, Gm48667, Iah1, Gm47482, Grhl1, Cys1, Rrm2, Mboat2, 2900060N12Rik, ENSMUSG00000113774, Id2, ENSMUSG00000113587, ENSMUSG00000113669, Gm47733, 4930480M12Rik, Gm29687, Rnf144a, Mir6538, 1700020D12Rik,
4933409F18Rik, ENSMUSG00000094002, ENSMUSG00000113616, Allc, Trappc12, Eipr1, Gm31333, Myt1l, Pxdn, Tpo, Alkal2, Sh3yl1, Acp1, ENSMUSG00000112890, Gm32443, Lamb1, Gm29541, Bcap29, ENSMUSG00000112779, Gm48809, Hbp1, Gm47928, ENSMUSG00000112865, ENSMUSG00000112171, Nampt,
Gm24922, Cdhr3, Efcab10, Atxn7l1os2, Gm47506, Hdac9, Gm24429, Mir680-3, Gm48264, Bzw2, Ankmy2, Gm25438, ENSMUSG00000091007, Meox2, 4930428E07Rik, Gm48813, Gm18442, Gm4263, Scin, Lrrn3, ENSMUSG00000113420, ENSMUSG00000093214, Gm7370, Pnpla8, Gm47096,
Gm15901, Stxbp6, Gm48522, ENSMUSG00000111959, Hectd1, Akap6, Npas3, 1700104L18Rik, Gm22220, Gm46328, Mir1892, Cfl2, ENSMUSG00000113209, Ppp2r3c, Prorp, Aldoart2, ENSMUSG00000093300, Gm47682, Mbip, ENSMUSG00000066491, Nkx2-1, C87198, ENSMUSG00000089894, Ttc6, 4921518K17Rik,
Gm47617, Gm22973, Trappc6b, Pnn, Gm48285, Lrfn5, Gm7763, Rpl7a-ps1, Fancm, Gm47870, ENSMUSG00000077270, Gm47975, Mdga2, Gm17821, Gm47490, Gm2912, Gm47515, Gm47518, Gm49384, Pole2, Gm47545, Klhdc2, ENSMUSG00000099250, ENSMUSG00000105145, ENSMUSG00000105398,
5830428M24Rik, L2hgdh, Dmac2l, Mir681, Atl1, Map4k5, Gm6316, Pygl, F730035M05Rik, Gm48747, Gm46355, ENSMUSG00000113707, Timm9, 2700049A03Rik, 4930404H11Rik, ENSMUSG00000114028, Ccdc175, Lrrc9, Gm48143, 4930447C04Rik, Six6, Gm48656, Prkch, Hif1a, Snapc1,
Syt16, Gm39473, Kcnh5, Ppp2r5e, Wdr89, Tex21, ENSMUSG00000112784, Akap5, Zbtb25, Sptb, ENSMUSG00000112003, Gm48231, Pals1, Arg2, Vti1b, Rdh11, Rdh12, Rad51b, Zfyve26, 9430078K24Rik, Actn1, Gm47766, 1700052I22Rik, Srsf5, ENSMUSG00000112880,
Smoc1, Gm3693, Gm57663, S2bpcox16, Synj2bp, ENSMUSG00000091947, Adam21, Pcnx1, Rgs6, ENSMUSG00000102249, ENSMUSG00000102029, Dpf3, Gm3791, Heatr4, Acot1, Gm47943, Acot5, Gm8385, Gm47447, Gm5436, Ptgr2, Rnf113a2, Lin52, Abcd4, D030025P21Rik,
Gm38355, Gm46369, Tmed10, Gm47819, ENSMUSG00000113940, Fos, Gm32296, Jdp2, Gm47863, Gm47901, Flvcr2, Gm805, ENSMUSG00000098423, Gm8504, Vash1, Lrrc74a, Gm18499, Ngb, Snw1, Gm18615, ENSMUSG00000113011, Gm18631, Adck1, Gm5655, 4930473H19Rik,
Nrxn3, Gm23195, Gm47688, Gm21051, Gm47984, 4930559C10Rik, Gm47566, 4930474N09Rik, Gm47196, Gm47207, Psmc1, Gm10433, Gm10432, Ttc7b, Rps6ka5, Gm36756, ENSMUSG00000113817, Trip11, ENSMUSG00000093579, Atxn3, Cpsf2, Ndufb1, Slc24a4, Lgmn, Itpk1,
ENSMUSG00000055271, Gm47260, Ifi27, ENSMUSG00000090478, Serpina1b, Serpina1a, Serpina1e, Serpina12, ENSMUSG00000021101, Gm28875, Mir3069, Glrx5, ENSMUSG00000113722, Tcl1, Gm2721, ENSMUSG00000114181, Bdkrb2, Bdkrb1, Gm48807, Gm17032, Gm16084, Gm2800, ENSMUSG00000082362, Ccnk, Setd3,
Hhipl1, ENSMUSG00000082203, Mir342, Degs2, Slc25a29, Slc25a47, ENSMUSG00000112981, Gm47980, Begain, Meg3, Mir770, Mir127, Mir434, Mir1188, ENSMUSG00000097451, DQ267102, Gm25357, Gm22981, Gm25856, Mir882, Gm25854, Mir411, Mir379, Mir299b, Mir299a,
Mir539, Mir544, Mirg, ENSMUSG00000099224, ENSMUSG00000106017, Mir485, Mir453, Mir668, Mir154, Mir496a, ENSMUSG00000113512, Gm19605, 1700001K19Rik, Gm26912, Zfp839, Gm48405, 6030440G07Rik, Gm48631, Gm48632, Tnfaip2, Gm266, Trmt61a, Bag5, Gm15995, Ppp1r13b,
5033406O09Rik, ENSMUSG00000113088, Atp5mj, Kif26a, Akt1, Cep170b, Gm47474, Jag2, Nudt14, Crip2, Crip1, Tmem121, Gm25622, Gm37944, Adam6a, Ighv1-84, Zfp386, ENSMUSG00000101814, ENSMUSG00000099907, Mir153, Gm5441, Rapgef5, Gm18955, Sp4, Tmem196,
Gm9616, ENSMUSG00000096107, Gm48530, Gdi2, Tasor2, ENSMUSG00000114091, Akr1e1, ENSMUSG00000094772, ENSMUSG00000114097, ENSMUSG00000114195, Pfkp, Adarb2, Gm48261, Idi1, Gm48574, Larp4b, Gm48871, ENSMUSG00000114138, Zmynd11, Gm36525, Gm47487, Gm26956, Gm47323, Heatr1, Gm30239,
Gm48527, Gm48590, Tbce, Psma2, Mrpl32, Gm26645, B230303A05Rik, Inhba, ENSMUSG00000095025, Sfrp4, Elmo1, ENSMUSG00000113313, ENSMUSG00000097951, Or2w1b, Or2w1, Trim27, Pgbd1, ENSMUSG00000085788, Zkscan4, ENSMUSG00000082396, Or2w6, H2ac13, H2bc13, H2ac14-ps, H2bc14,
H4c11, H4c12, H2bc12, H2ac12, ENSMUSG00000104608, ENSMUSG00000079064, Vmn1r213, Gm19153, 4930557F10Rik, 4930586N03Rik, C230035I16Rik, Btn1a1, ENSMUSG00000104750, H4c6, H2bc6, ENSMUSG00000080741, H2ac6, ENSMUSG00000088030, ENSMUSG00000104997, H1f2, H1f1, Slc17a3, Carmil1, Gm23340, Gm22013,
Ripor2, ENSMUSG00000085603, Acot13, Tdp2, 1700092E19Rik, Hdgfl1, 4921520N01Rik, Prl3c1, Mir6368, 2610307P16Rik, Gm34639, Sox4, A330102I10Rik, Gm47259, Mboat1, 4930519D14Rik, Dusp22, ENSMUSG00000081905, Irf4, Exoc2, ENSMUSG00000056257, Gm11373, 1700018A04Rik, Foxc1, Gm11382,
Serpinb6b, Serpinb6a, 1110046J04Rik, Nqo2, Ripk1, Tubb2a, Gm47065, Tubb2b, ENSMUSG00000113883, Gm47127, Fam50b, Gm8231, Gm48629, 1700011B04Rik, ENSMUSG00000113770, Rpp40, Gm48746, ENSMUSG00000114647, ENSMUSG00000114851, Nrn1, Gm47707, Gm47711, Ly86, ENSMUSG00000100760, ENSMUSG00000100932,
Gm47734, ENSMUSG00000114828, Dsp, ENSMUSG00000103789, Gm47978, Bmp6, Gm46392, Gm47348, Gm47038, Gm9979, Tfap2a, Mir5124a, Gm48188, Tmem14c, Mak, Nedd9, Gm26877, Tmem170b, ENSMUSG00000085759, Gm10790, Hivep1, Phactr1, ENSMUSG00000088527, Gm15813, Tbc1d7,
Nol7, Gm47728, Gm20751, Cd83, Gm33489, Gm33630, Gm47781, A330076C08Rik, Jarid2, Dtnbp1, ENSMUSG00000113553, Gm8513, Gm34466, Gm47460, ENSMUSG00000113987, 5033430I15Rik, Atxn1, Stmnd1, Kif13a, ENSMUSG00000089131, Kdm1b, Gm48612, ENSMUSG00000114959, Gm8588, Gm37238,
ENSMUSG00000113037, Wnk2, Bicd2, Gm23482, Gm48051, Nutm2, Sema4d, Gadd45g, Gm37872, Gm48190, 4921525O09Rik, Gm2762, Msx2, 9530014B07Rik, Gm48548, ENSMUSG00000113982, Drd1, Hrh2, Thoc3, 4833439L19Rik, Arl10, Higd2a, Nop16, Gprin1, Tspan17,
Gm31188, 5330429C05Rik, 4930526F13Rik, Unc5a, Mxd3, Slc34a1, Fam193b, Tmed9, Caml, Txndc15, Tifab, Cxcl14, ENSMUSG00000110477, Il9, ENSMUSG00000098962, Smim32, 1700066J03Rik, Ubqln1, ENSMUSG00000097399, Gm47918, ENSMUSG00000114234, Rpl13-ps2, Gm47423, ENSMUSG00000114437, Gm47360,
Spata31d1e, Gm46419, Tut7, ENSMUSG00000114354, Gm48384, Gm48390, A530065N20Rik, Gm48397, Gm48488, Gm5084, Gm48500, ENSMUSG00000114452, ENSMUSG00000113865, Zfp1008, ENSMUSG00000095020, Platr25, ENSMUSG00000113637, Fbp2, Aopep, ENSMUSG00000113257, Gm47583, Gm47586, Gm47603, ENSMUSG00000089854, Gm30709,
1700024I08Rik, Cdc14b, Gm47004, Gm31218, Gm7712, Gm7065, Cntnap3, Ptdss1, Mterf3, Zfp712, ENSMUSG00000114516, Zfp455, Zfp459, Zfp874b, Zfp58, Krabd5, 4930525G20Rik, Cfap90, Adcy2, ENSMUSG00000113121, ENSMUSG00000051805, Gm17108, 4930547H16Rik, 4933416O17Rik, ENSMUSG00000113909,
ENSMUSG00000113796, Gm36607, Adamts16, ENSMUSG00000114038, Gm4052, Irx2, ENSMUSG00000093587, Gm10263, Eprn, Lpcat1, Slc6a3, Cep72, Sdha, Ccdc127, Zfp72, Gm49762, Zfp825, Gm49763, Cast, Glrx, Rfesd, Mctp1, Gm15740, 3110006O06Rik, ENSMUSG00000114401,
Nr2f1, Nr2f1os, Gm6317, ENSMUSG00000114639, Gm25383, Lysmd3, ENSMUSG00000114634, Mef2c, ENSMUSG00000114379, Gm8447, Tmem161b, A230107N01Rik, Ccnh, ENSMUSG00000114506, Edil3, ENSMUSG00000089940, Vcan, Tmem167, Xrcc4, Gm24507, Gm21726, Gm47521, Atg10, Gm22778, Rasgrf2,
Msh3, Dhfr, Homer1, Jmy, Bhmt, Gm15620, ENSMUSG00000093106, Gm47216, Gm15907, Lhfpl2, Wdr41, Gm48712, Crhbp, Gm50469, ENSMUSG00000118436, Iqgap2, ENSMUSG00000099115, Sv2c, 5330416C01Rik, Ankra2, Utp15, Gm21976, Gm47551, ENSMUSG00000114598, Gm35215,
Gm807, ENSMUSG00000114282, Mccc2, Smn1, Gtf2h2, Ocln, Rad17, ENSMUSG00000052293, ENSMUSG00000078941, Cdk7, 4933416M06Rik, Gm29341, Gm54655, ENSMUSG00000104214, Gm47007, ENSMUSG00000084733, Gm47008, ENSMUSG00000114846, ENSMUSG00000091906, Gm6211, Nln, Sgtb, Cwc27, Srek1ip1, ENSMUSG00000114326,
Gm48208, ENSMUSG00000114422, Gm28989, Lrrc70, Kif2a, 3830408C21Rik, ENSMUSG00000114475, AI197445, ENSMUSG00000093334, Gm30747, ENSMUSG00000086092, Il6st, ENSMUSG00000114418, Plpp1, Mtrex, Dhx29, Mir449c, Cdc20b, Gpx8, ENSMUSG00000116554, Snx18, Hspb3, Arl15, Gm37907, ENSMUSG00000114655,
Ndufs4, Fst, Gm47040, 4930544M13Rik, 4930467J12Rik, Rpl34-ps2, Hcn1, ENSMUSG00000086709, Nnt, ENSMUSG00000116207, 4833420G17Rik, Tmem267, 3110070M22Rik, 1700074H08Rik, ENSMUSG00000094634, Gm21772, Gm45521, Fam107a, ENSMUSG00000114532, Fhit, Gm22053, ENSMUSG00000089785, Gm48595, Gm48601, Gm3848,
Gm18077, Cdhr18, Gm11100, Thoc7, Psmd6, Il3ra, Gm48860, Nek10, Gm47759, ENSMUSG00000114789, Gm47779, Gm7084, Rpl15, Nkiras1, Gm48782, D14Ertd670e, Gng2, Kcnk5, Nudt13, Mrps16, ENSMUSG00000084942, Cfap70, ENSMUSG00000095087, Zswim8, Gm37590,
Gm52991, ENSMUSG00000048628, ENSMUSG00000089887, Gm47906, ENSMUSG00000114288, Gm32224, Zmiz1, Gm32307, Gm47920, Gm47921, Zcchc24, ENSMUSG00000077081, Anxa11, Slmap, Gm7565, Hesx1, Il17rd, Tasor, ENSMUSG00000088615, Gm18398, ENSMUSG00000114503, Gm48005, Cacna2d3, ENSMUSG00000114815, Gm35281,
Gm7633, Rft1, Sfmbt1, Itih1, Nt5dc2, Tnnc1, Bap1, Phf7, ENSMUSG00000115311, Gm49791, Capn7, Ankrd28, Galnt15, Msmb, Arhgap22, Frmpd2, Gm49108, 4930503F20Rik, Anxa8, Gm49129, Gprin2, Syt15, Gm49203, Mir346, ENSMUSG00000114334,
Nrg3, 1700109I08Rik, Gm49145, ENSMUSG00000115521, Ero1a, Psmc6, Styx, ENSMUSG00000088769, ENSMUSG00000115275, Gm49123, Gm49124, Ddhd1, Mir5131, Gm48910, Gm48912, 4933425B07Rik, Gm49319, Cdkn3, Cnih1, Gm48933, Mir378c, Gm18811, Gm48975, Gm35166, Ktn1,
Gm41148, Gm35360, 4930447J18Rik, Gm49303, Gm49307, ENSMUSG00000080522, 4933429O19Rik, Gm48950, ENSMUSG00000088385, Osgep, Apex1, Rnase4, Ang, Rnase6, ENSMUSG00000114985, ENSMUSG00000115280, ENSMUSG00000115827, AY358078, Mettl17, Ndrg2, Rnase13, Gm49256, Chd8, Gm43766, Or10g3b,
Or4e2, Trav10n, Trav4-3, Trdv1, Traj59, Traj61, Traj60, Traj44, Traj43, Traj42, Traj41, Traj37, Traj36, Traj11, Traj5, Traj3, Traj2, Traj1, Slc7a7, Lrp10, ENSMUSG00000115767, Rem2, Psmb5, Bcl2l2, Gm20521,
Pabpn1, Mir208a, Gm17428, ENSMUSG00000093452, Jph4, Dhrs2, Gm49021, Cpne6, Pck2, Emc9, Mdp1, Gmpr2, Nedd8, Cideb, Nfatc4, Nynrin, Sdr39u1, Gm8963, Atp12a, Pspc1, ENSMUSG00000089840, Gm8971, ENSMUSG00000086486, Lats2, Zdhhc20,
Fgf9, Gm33321, Gm9022, 1700129C05Rik, Rcbtb1, Setdb2, Cab39l, Shisa2, ENSMUSG00000021983, 4930563I02Rik, ENSMUSG00000072068, Mir719, Gm47810, 1700109G14Rik, Gm49298, 4930556J02Rik, Trim13, Kcnrg, Gm37420, ENSMUSG00000102151, Gucy1b2, ENSMUSG00000089531, Ints6, ENSMUSG00000114260, Ctsb,
Gm4151, ENSMUSG00000087652, Pinx1, 4930578I06Rik, 9630015K15Rik, Mir124a-1, Hmbox1, Ints9, Extl3, Gm48299, Fbxo16, Gm48433, Elp3, Scara5, Clu, Ephx2, Chrna2, Stmn4, Adra1a, Pnma2, Gm9570, Ppp2r2a, Gm38409, ENSMUSG00000114621, Nefl,
Nefm, ENSMUSG00000114396, ENSMUSG00000114833, Nkx3-1, Rhobtb2, Bin3, Pdlim2, Ppp3cc, ENSMUSG00000088717, Polr3d, Mir320, Phyhip, Lgi3, Fhip2b, Gm49244, 4930434J06Rik, ENSMUSG00000109446, Gm16549, Gm4606, Cysltr2, Rb1, ENSMUSG00000115530, Htr2a, ENSMUSG00000115002, Rubcnl,
Gm15629, Gm49200, Cby2, Erich6b, ENSMUSG00000089405, Slc25a30, Tpt1, Gtf2f2, ENSMUSG00000115625, Serp2, Gm30246, Gm30467, Gm48954, Dgkh, Gm19098, Gm4632, Zfp957, Rgcc, Naa16, ENSMUSG00000115422, Mir759, Pcdh8, Gm18605, Olfm4, Pcdh17,
ENSMUSG00000115217, 4930529K09Rik, Diaph3, Tdrd3, Gm49199, Gm9275, Gm48930, Gm36946, Gm10110, Pcdh9, Gm33450, Gm48995, ENSMUSG00000083933, Gm49007, Dach1, Mzt1, Bora, Gm49218, ENSMUSG00000115366, ENSMUSG00000054391, Klf12, Gm41231, ENSMUSG00000115821, Gm49239, Tbc1d4,
Lmo7, Spry2, Gm19146, Slitrk1, Slitrk5, Tpm3-rs7, Gm37495, Gpc5, ENSMUSG00000093589, Gm20713, Dct, ENSMUSG00000115774, 1700044C05Rik, ENSMUSG00000115515, Gm27198, Dzip1, Gm6087, 1700006F04Rik, ENSMUSG00000115146, Mbnl2, 4930424E08Rik, Gm9391, ENSMUSG00000085133, Stk24, Gm33299,
Slc15a1, Dock9, Gm9395, Ubac2, ENSMUSG00000102112, Clybl, Zic2, 2610035F20Rik, ENSMUSG00000075465, Gm9399, Gm54621, 1700024B18Rik, Fgf14, ENSMUSG00000087221, Gm15632, Plcxd3, Card6, Rpl37, Ttc33, ENSMUSG00000087532, Gm18715, C9, Osmr, ENSMUSG00000089966, Egflam,
Gm16029, Slc1a3, Capsl, Ttc23l, Gm10389, Gm29742, C1qtnf3, Slc45a2, Gm5144, Sub1, ENSMUSG00000115594, Gm17756, ENSMUSG00000104911, Cdh6, 4921515E04Rik, Cdh10, Gm35496, Cdh12, Gm49191, Gm48919, ENSMUSG00000097452, Basp1, Gm5468, Zfp622, Gm41279,
Gm49268, Fbxl7, ENSMUSG00000115554, ENSMUSG00000115641, Trio, Gm19883, Dnah5, Dap, ENSMUSG00000068964, Cct5, Atpsckmt, Gm49284, Sema5a, Snhg18, ENSMUSG00000115063, ENSMUSG00000115749, Gm32618, Sdc2, Tspyl5, Gm41290, Laptm4b, Kcns2, ENSMUSG00000115345, Vps13b, ENSMUSG00000115040,
ENSMUSG00000115837, Gm48965, Cox6c, Gm23754, Rnf19a, Gm34093, Gm49224, ENSMUSG00000080408, 4930447A16Rik, Gm15941, Gm49397, Gm15940, Odf1, Gm8705, ENSMUSG00000115547, Atp6v1c1, Gm45924, Gm49097, Slc25a32, Dcaf13, ENSMUSG00000098021, Rims2, Lrp12, 9330182O14Rik, ENSMUSG00000115069,
Zfpm2, Gm49526, Gm49524, ENSMUSG00000097805, Gm49271, Eny2, Nudcd1, ENSMUSG00000094551, ENSMUSG00000060530, Sybu, 1700022A22Rik, ENSMUSG00000115534, Csmd3, Trps1, Mir1907, Aard, Gm23545, ENSMUSG00000115137, Ext1, Mal2, Ccn3, Enpp2, Col14a1, Sntb1, Gm7595,
Has2os, Zhx2, Gm16006, ENSMUSG00000047807, Tbc1d31, Sack1a, Anxa13, ENSMUSG00000115576, Fam91a1, Tyw2, ENSMUSG00000115062, Zfp572, Washc5, Nsmce2, Gm19510, 4933412E24Rik, Gm4774, ENSMUSG00000097493, Pvt1, ENSMUSG00000098998, Gm20740, ENSMUSG00000115676, Gm25628, ENSMUSG00000115752, Adcy8,
ENSMUSG00000072541, Gm21961, ENSMUSG00000115784, Sla, St3gal1, 1700012I11Rik, Gm49408, Gm49409, Gm49422, Gm5217, Gm16308, Gm49459, Peg13, Ago2, Slc45a4, ENSMUSG00000099958, Ptp4a3, Mroh5, Gm6569, ENSMUSG00000116256, Gm7935, Adgrb1, ENSMUSG00000093340, Arc, Them6,
ENSMUSG00000100880, Gm29126, Ly6g, Gm28115, Gm28114, Ly6h, Gsdmd, Eef1d, Pycr3, Sack1h, Iqank1, Scrib, BC024139, Oplah, Rps6-ps1, Scrt1, Foxh1, Gpt, Slc33a2, Lrrc24, Zfp7, Gm49527, Rpl8, Gm35933, Apol6,
ENSMUSG00000095245, 1700109K24Rik, Apol9a, Gm6506, 1700025B11Rik, Gm36245, Gm49407, Gm8233, Gm18911, Foxred2, Ift27, Gm49694, Pvalb, Cimip4, Gm49481, Tst, Mpst, C1qtnf6, Gm36738, Mfng, Gm7318, Gcat, Galr3, Micall1, Mir1943,
Gm49552, Ddx17, ENSMUSG00000116125, Gm24204, Gm31369, Enthd1, Mir6957, Chadl, Rangap1, Zc3h7b, Tef, Pmm1, Gm49502, Shisa8, Smim45, Septin3, Ndufa6, ENSMUSG00000098636, Cyp2d34-ps, Cyp2d36-ps, Cyp2d38-ps, Cyp2d41-ps, ENSMUSG00000098695, Mir3080, Gm29019,
Nfam1, Gm17206, Poldip3, Rnu12, Arfgap3, ENSMUSG00000075511, Pacsin2, Bik, Tspo, Scube1, Mpped1, Efcab6, Sult4a1, ENSMUSG00000116072, ENSMUSG00000115925, Samm50, Gm4217, Upk3a, Gm49539, Lncppara, Cdpf1, Cerk, ENSMUSG00000086424, ENSMUSG00000115918, Gm49470,
ENSMUSG00000115880, B230214G05Rik, Brd1, Zbed4, Pim3, Mov10l1, 1810021B22Rik, Trabd, Adm2, Ncaph2, Lmf2, Cimap1b, Chkb, C230037L18Rik, Syt10, Alg10, Mir7648, Cpne8, Gm3861, Spn-ps, Gm18979, Cntn1, Pdzrn4, 4930588J15Rik, Gm18685,
Prickle1, Gm49445, 4833422M21Rik, Scaf11, Gm38144, Pced1b, Amigo2, Rpap3, Rapgef3, ENSMUSG00000087397, Vdr, Gm25668, Asb8, Or10ad1c, Or8s5, Or8s2, Gm49443, Lalba, Ccnt1, Spmip11, Cacnb3, Ddx23, Gm34152, Fkbp11, Wnt1,
Kmt2d, Gm49437, ENSMUSG00000116506, Rhebl1, Gm49442, Tuba1b, ENSMUSG00000116223, Gm49449, 4930578M01Rik, Troap, Gm34284, C1ql4, Tmbim6, Gm49483, Nckap5l, Faim2, Aqp2, Asic1, ENSMUSG00000116250, Gm17349, ENSMUSG00000115938, Cox14, Cers5, Gm25897, Gm49495,
Gm49474, ENSMUSG00000116311, Tmt1a, Csrnp2, Dazap2, Fignl2, Acvrl1, Gm16031, Gm49500, Gm49423, ENSMUSG00000105581, ENSMUSG00000116129, ENSMUSG00000116132, ENSMUSG00000105682, Krt73, Krt77, Krt76, Soat2, Itgb7, Rarg, Gm9918, Slc61a1, Gm49480, Amhr2, Gm24128,
Gm10337, Gm4544, Atp5mc2, Gm36560, Hoxc8, Hoxc4, Smug1, Hnrnpa1, Copz1, Mir148b, Gm49482, Gm37322, Pde1b, Ppp1r1a, Gm49491, ENSMUSG00000115448, Zfp174, Ift38, ENSMUSG00000103481, Nlrc3, Slx4, Srl, Gm15885, Vasn, Coro7,
4930562C15Rik, Nudt16l1, Smim22, ENSMUSG00000084573, Mettl22, Abat, Gm49448, Grin2a, Tvp23a, Ciita, Prm2, Gm10343, Txndc11, Cpped1, ENSMUSG00000091416, 1700003L19Rik, ENSMUSG00000109857, Gm33155, Parn, Mpv17l, Pdxdc1, Cep20, ENSMUSG00000090808, Gm49536, Ube2v2,
Mzt2, Fgd4, Spag6l, Gm49595, ENSMUSG00000116703, ENSMUSG00000084792, Ppil2, Sdf2l1, Ccdc116, Ydjc, Rimbp3, Tmem191, ENSMUSG00000088993, Lztr1, Smpd4, Fam246a, Dgcr2, Gm20518, Tssk2, Slc25a1, Gm49580, Dgcr6, Rtn4r, Mir6366, 4933432I09Rik,
ENSMUSG00000116772, Ranbp1, Trmt2a, Dgcr8, Tango2, Arvcf, ENSMUSG00000087556, Gp1bb, Septin5, Gm49601, Rps2-ps7, Cdc45, Ufd1, Hira, Mrpl40, Iglv1, Or2aj4, Or2aj5, A930003A15Rik, ENSMUSG00000099233, Gm49598, Gm20615, Dvl3, Gm16618, Abcf3,
Gm15760, Gm49744, Mir1224, Alg3, Eef1akmt4, Eef1ece2, Fam131a, Thpo, ENSMUSG00000116922, Magef1, Gm49607, Gm5962, ENSMUSG00000068487, Igf2bp2, Mir8095, Gm15651, ENSMUSG00000084511, ENSMUSG00000116996, ENSMUSG00000087979, Rfc4, ENSMUSG00000116733, Adipoq, Rtp1, Rtp2, Il1rap,
Gmnc, Fgf12, Plaat1, Atp13a4, Gm20040, Gm6029, ENSMUSG00000084444, Cpn2, Atp13a3, Lsg1, ENSMUSG00000116570, ENSMUSG00000116617, Gm49736, Gm49695, Gm46560, Pigz, Gm49731, Ncbp2, Ncbp2as2, ENSMUSG00000096112, Gm26419, Nrros, Wdr53, Fbxo45, Ubxn7,
Zdhhc19, Gm9556, Fyttd1, Iqcg, Rpl35a, Zfp148, 1700007L15Rik, Slc12a8, Heg1, Kalrn, Mylk, Adcy5, Sema5b, Hspbap1, ENSMUSG00000116728, Parp9, Dtx3l, Wdr5b, Csta2, Casr, Slc15a2, Rabl3, Gtf2e1, Btnl12, Lrrc58,
ENSMUSG00000095395, ENSMUSG00000105863, Pla1a, Tex55, Gm15802, ENSMUSG00000099168, Mir6540, 4932412D23Rik, Zbtb20, Gramd1c, Atp6v1a, Usf3, Gtpbp8, Ccdc80, Btla, Cd200, Tagln3, Plcxd2, Nectin3, Gm8670, 1700026J12Rik, Cd47, Ccdc54, ENSMUSG00000022639, Gm49634,
ENSMUSG00000116969, ENSMUSG00000116919, Nxpe3, Cep97, Rpl24, Gm28037, Trmt10c, Impg2, Tbc1d23, Gm37458, Gm49574, Cldnd1, ENSMUSG00000099074, Epha6, ENSMUSG00000089685, Gm49609, ENSMUSG00000085783, Nsun3, Arl13b, Epha3, Gm49629, ENSMUSG00000045178, Gm24681, Gm49655, Gm49656,
Gm49657, Gm19291, Gm29823, Gm49658, Gm15555, Nrip1, ENSMUSG00000050299, Mir99ahg, Gm21816, ENSMUSG00000102344, Mir99a, Mirlet7c-1, Mir125b-2, ENSMUSG00000102854, E330011O21Rik, Gm37709, Gm41480, ENSMUSG00000116923, 4930553E22Rik, Mir155hg, Jam2, Gabpa, Atp5pf, Gm10791, Gm49226,
App, Adamts1, Adamts5, Gm32865, Map3k7cl, ENSMUSG00000055972, Grik1, Krtap24-1, Gm7667, Krtap13-20, Krtap13-24, Krtap19-9b, Krtap22-2, Gm49689, Krtap20-21, Krtap20-22, ENSMUSG00000068067, Gm34396, Krtap20-2, Krtap7-1, Tiam1, Gm36001, Gm49714, Mis18a, Urb1,
Gm49727, Paxbp1, 4931406G06Rik, Epcip, Gm49614, Gm37016, Il10rb, Ifnar1, Tmem50b, Son, Gart, Atp5po, Gm23210, 1700048M11Rik, Gm29805, Clic6, Runx1, 1810053B23Rik, ENSMUSG00000116846, 1700029J03Rik, Gm49618, ENSMUSG00000116947, Gm48978, Hlcs, Gm23692,
Dyrk1a, Gm49643, Ets2, 1600002D24Rik, Psmg1, Get1, Lca5l, B3galt5, Pcp4, Fam3b, Tmprss2, Prdm15, Zbtb21, B230307C23Rik, ENSMUSG00000097874, A630089N07Rik, Gm49792, Gm10232, ENSMUSG00000023795, Tiam2, Cldn20, Tfb1m, 1700102H20Rik, ENSMUSG00000068120, Gm26595,
Synj2, Tulp4, Dynlt1b, ENSMUSG00000096780, Dynlt1f, ENSMUSG00000116644, Gm1604b, Ccr6, Gm15426, Pabpc6, 4930452A19Rik, ENSMUSG00000117290, ENSMUSG00000117227, ENSMUSG00000099797, Agpat4, Igf2r, Mas1, Sod2, Smok2b, Gm16050, Smok4a, Gm24867, Smoc2, 4930474M22Rik, Dll1,
Gm49669, Tbp, Pdcd2, BC002059, Gm6712, Lix1, Gm49787, Gm7531, Vmn1r235, Zfp54, Zfp51, Gm49691, Gm50433, Zfp760, Zfp229, Gm7805, Gm7072, Zfp946, ENSMUSG00000098210, ENSMUSG00000098164, Zfp945, Zfp213, Bicdl2, Hcfc1r1, Thoc6,
Cldn9, Pkmyt1, Prss32, Prss30, Prss22, Kctd5, Ccnf, Abca17, Rnps1, D330041H03Rik, Pgp, Caskin1, Nherf2, Syngr3, Rnf151, Hs3st6, Hagh, Fahd1, Spsb3, Nubp2, Nme3, Ptx4, Clcn7, Uqcc4, Tsr3,
Gnptg, Prss28, ENSMUSG00000117577, Cerox1, Gng13, Mir6966, Fbxl16, Jmjd8, Rhbdl1, Rhot2, Mettl26, Rab11fip3, Pgap6, Rgs11, Fam234a, ENSMUSG00000117551, Gm50269, ENSMUSG00000118107, Gm50274, ENSMUSG00000094969, Atp6v0e, Bnip1, Mir6968, ENSMUSG00000118147, Ggnbp1,
Bak1, Gm50316, Grm4, Smim29, ENSMUSG00000116884, Nudt3, Rps10, Pacsin1, ENSMUSG00000086485, Ilrun, Bltp3a, Gm49803, Taf11, Gm49801, Anks1, Gm49802, Scube3, Zfp523, ENSMUSG00000117171, ENSMUSG00000002250, Fance, Rpl10a, Gm49889, ENSMUSG00000066170, ENSMUSG00000097714,
Srpk1, Mapk14, Brpf3, Gm49864, 1700030A11Rik, ENSMUSG00000087693, Stk38, Gm16195, ENSMUSG00000117007, Cdkn1a, ENSMUSG00000117050, Gm18271, BC004004, Gm10045, Mtch1, Mdga1, ENSMUSG00000086534, Gm50226, Tuba-rs1, Glo1, Gm50248, Gm50252, ENSMUSG00000118284, ENSMUSG00000117786, ENSMUSG00000092731,
Tff3, ENSMUSG00000118157, Ndufv3, Gm38099, ENSMUSG00000013562, Gm50108, Gm50107, Cbs, Gm50222, Gm49999, Pdxk-ps, ENSMUSG00000097305, A530088E08Rik, Pglyrp2, Cyp4f17, Gm50046, Zfp871, ENSMUSG00000091968, Cyp4f13, Cyp4f41-ps, Zfp472, Zfp763, Zfp101, Myo1f, Gm20507,
Hnrnpm, Rab11b, ENSMUSG00000090952, Daxx, BC051226, Tapbp, Gm19412, Rgl2, Gm50037, Pfdn6, Wdr46, B3galt4, Rps18, Vps52, Ring1, Mir219a-1, Gm26940, Mir219c, Hsd17b8, Slc39a7, Rxrb, Gm20427, ENSMUSG00000092383, Brd2, Gm50336

Transcription factor: Rfx1 (regulatory factor X, 1 (influences HLA class II expression))
